Organism: Caenorhabditis elegans
Source: WormBase anatomy annotations

Genes expressed here (2):
- lin-17 (Frizzled-4): WBPaper00002543
- lin-29 (C2H2-type domain-containing protein;Zinc finger transcription factor lin-29): WBPaper00003403

Structure: B.al
post-embryonic cell of pedigree B.al
Identifier: WBbt:0007044
Parent terms: is a post-embryonic cell
